Phenotype: Pyropoikilocytosis
Organism: Homo sapiens
Source: Human Phenotype Ontology gene annotations
A form of severe hemolytic anemia characterized by erythrocyte morphology reminiscent of that seen in patients after a thermal burn.
Identifier: HP:0004839
Synonyms: hereditary pyropoikilocytosis
Parent terms: is a Poikilocytosis

Genes with this phenotype in their diseases (2):
- SPTA1 (spectrin alpha, erythrocytic 1): pyropoikilocytosis, hereditary (OMIM:266140)
- SPTB (spectrin beta, erythrocytic): elliptocytosis 3 (OMIM:617948)
